Organism: Homo sapiens
Source: Harmonizome dataset Pathway Commons Protein-Protein Interactions
Set type: interacting protein
Association: protein-protein associations from low-throughput or high-throughput protein-protein interaction data
Measurement: association by data aggregation

Genes (23):
ANXA7 ATP1B1 CDC73 CDK4 CDKN1A DNAJB11 FN1 GADD45G MKNK1 PIN1 RAP1B RCC1 RPS6KA1 RPS6KA5 SMN2 STK3 TAF1D TK1 TNFSF11 TRIP13 TSC22D1 UBC VCAM1

Set: DDAH2
dimethylarginine dimethylaminohydrolase 2. This gene encodes a dimethylarginine dimethylaminohydrolase. The encoded enzyme functions in nitric oxide generation by regulating the cellular concentrations of methylarginines, which in turn inhibit nitric oxide synthase activity. The protein may be localized to the mitochondria. Alternative splicing resulting in multiple transcript variants. [provided by RefSeq, Dec 2014] (NCBI Entrez Gene Database, 23564)
Link: http://www.ncbi.nlm.nih.gov/gene/23564
